Organism: Drosophila melanogaster
Source: Alliance of Genome Resources disease annotations
Evidence codes: IEA electronic annotation

Associated genes (1):
- Shab (Shaker cognate b): implicated via orthology, IEA based on KCNB1 (Hsa)

Disease: developmental and epileptic encephalopathy 26
A developmental and epileptic encephalopathy characterized by onset in the first years of life of seizures, developmental delay, intellectual disability, poor speech, and behavioral abnormalities that has material basis in heterozygous mutation in the KCNB1 gene on chromosome 20q13.
Identifier: DOID:0080461
Synonyms: DEE26; early infantile epileptic encephalopathy 26; EIEE26; epileptic encephalopathy-26; KCNB1-related disorder
Parent terms: is a early infantile epileptic encephalopathy; is a autosomal dominant disease; is a developmental and epileptic encephalopathy
